absent incus short process
Mus musculus, Mouse Genome Informatics, Mammalian Phenotype annotations of single-gene genotypes

missing the short limb (crus) of the incus that, normally, fits into a depression (fossa incudis) in the epitympanic recess

Identifier: MP:0030395
Synonyms: absent crus breve incudis; absent incus short crus; absent incus short limb
Parent terms: is a abnormal incus short process morphology

Genes whose perturbation gives this phenotype (2):
- Ednra (endothelin receptor type A): Ednra<m1Mhda>/Ednra<+> PMID:27671791; Ednra<m1Mhda>/Ednra<m1Mhda> PMID:27671791
- Dlx2 (distal-less homeobox 2): Dlx2<tm1Jlr>/Dlx2<tm1Jlr> PMID:7590232; Dlx2<tm1Jlr>/Dlx2<tm1Jlr> PMID:9187081
